# H3K9me3 Fetal Brain

Organism: Homo sapiens
Source: Enrichr library Epigenomics Roadmap HM ChIP-seq
Set type: genes marked by a histone modification in a cell type, from ChIP-seq
Resource: http://www.roadmapepigenomics.org/

Genes (102):
ADAM20, ANP32D, ANPEP, ARHGAP39, BGN, CHODL, CIB3, CNBD1, CWH43, CYP17A1, CYYR1, DCAF4, DCAF4L1, DCAF4L2, DEFA5, DIO3, FAM3A, FAM47A, FAM47B, FAM47C, FAM47DP, FBXO39, FRG1, FSIP2, FTMT,
FTSJ1, GPR50, HSP90AB1, HSP90AB3P, IL36B, KIR2DL1, KIR2DL2, KIR2DL3, KIR2DL4, KIR2DL5A, KIR2DL5B, KIR2DP1, KIR2DS1, KIR2DS2, KIR2DS3, KIR2DS4, KIR2DS5, KIR3DL1, KIR3DL2, KIR3DL3, KIR3DP1, KIR3DS1, MIR127, MIR134, MIR382,
NOTO, NUDT10, NUDT11, NUDT13, OLIG1, OOEP, OR10H3, OR10H4, OR2AT4, OR2L2, OR2L3, OR2L5, OR2L8, OR2T12, OR2T33, OR2T8, PCDHA6, PCDHA8, PCDHGC5, PRR23A, PRR23B, PRR23C, PRSS38, RDH13, REM1,
RIMBP2, SDR42E1, SLC13A5, SNX16, SOX3, SPIN4, SRPK3, TARM1, TEX11, THOC2, TRIM43, TRIM43B, TRIM49, TRIM49B, TRIM49C, TRIM49D1, TRIM49D2, TRIM51, TRIM51G, TRIM64, TRIM64B, TRIM64C, TRIM77, VAMP7, XCR1,
ZNF185, ZPBP2
